Disease: Orthostatic Hypotension 2
Species: Homo sapiens
Database: Rat Genome Database disease ontology annotations
Description: An autosomal recessive disorder characterized by severe orthostatic hypotension, recurrent hypoglycemia, and low norepinephrine levels. The disorder has onset in infancy or early childhood. The disorder results from a defect in the biosynthesis of norepinephrine from dopamine due to a cofactor deficiency.
Identifier: DOID:9009252
Synonyms: ORTHYP2
Parent terms: is a Orthostatic Hypotension
Evidence codes: IAGP association of genotype and phenotype

Genes annotated directly (1):
- CYB561 (cytochrome b561): IAGP from ClinVar; IAGP from OMIM
